Cell type: Adipocytes, Ear
Species: Mus musculus
Database: singleCellBase
Papers: Defective Tmprss3-Associated Hair Cell Degeneration in Inner Ear Organoids
Tissue: Ear

Markers, PMID 31204303 (3):
- Adipoq (adiponectin, C1Q and collagen domain containing)
- Pgf (placental growth factor)
- Ptx3 (pentraxin related gene)
